Organism: Mus musculus
Source: ChIP-Atlas target genes
Method: ChIP-seq peaks within 1 kb of the transcription start site, averaged over public experiments; at most 1,000 genes are listed

Genes ranked by mean peak score (1000):
Sema4b, Arhgap17, Tbrg1, Rbm26, Tep1, Aph1b, Mymx, Emd, Dhx32, Nt5dc1, Cdkl3, Lpar2, Uba2, Stard6, 4930503L19Rik, Gjb3, Gls, Rab15, Slc12a9, Ostf1, Trim34a, Pkn1, Capn1, Pomt2, Gstz1,
Exoc2, Zfp1001, Lactb2, Mthfd1, Odc1, Atp6v0d1, Ppp1r14d, Rln1, Sh3tc1, Tlcd1, Nek8, Phyhd1, Rab5c, Klhdc7a, Trim6, Ubl5, Fbxl12, Slc44a2, Ckmt1, Rnf169, Prkab1, Ccdc166, Tdh, Trim54, Mtif2,
Rbpj, Wscd2, Arfgef2, Gpx1, Heatr5b, Gpatch11, Hspa14, Cdnf, Rnf183, Ppp1r3c, Nbeal1, Ccser2, Ccs, Ccdc87, Rph3a, Ptp4a2, Sirt3, Psmd13, Tex50, Bcl3, Alox12, Nsmce4a, Usp22, Xrcc5, Cep250,
Zfp692, Scgb1c1, Cpsf4l, Cdk19, Chd9, Prepl, Camkmt, Prmt6, Ptp4a1, Naa50, Atp6v1a, Sidt2, Rnf212b, Gpcpd1, Slc27a1, Calhm5, Zfp532, Spint1, Gipc2, Lif, Rabl3, Gtf2e1, Bivm, P2rx4, Ppp1cb,
Fignl1, Cep55, Lmod3, Prdx1, Ogdh, Mid1, Sema6c, Mettl24, Frg2f1, Foxj3, Oga, Unk, Cox7c, Palld, Slc16a9, Slc19a3, Ralbp1, Nutf2, Hmox1, Nudt1, Mrm2, Ccnt2, Rps6ka1, Tmem117, Xpo1,
Zfp948, Phldb2, Stoml2, Myorg, Acot7, Zfp626, Gm1070, Amt, Wfdc2, Trappc2b, Ccnc, Oma1, Lrrc8d, Trim41, Slc43a3, Pak1, Rogdi, 1810055G02Rik, Laptm5, Fbxl3, Slc39a3, Smad1, Anxa3, Triml2, Gm973,
Garin5a, Emc10, Ezr, Mgat1, Tcp11, Slc25a51, Ptdss2, Ccdc141, Gramd1b, Gdf15, Nsg2, Pierce1, Oplah, Eef2kmt, Sos1, Afmid, Oaf, Kbtbd3, Aasdhppt, AI467606, Gtf3c5, Rspry1, Psme3ip1, Qars1, Zswim3,
Acot8, Cd320, Calm3, Ints3, Tomm5, Hmgb2, Pdik1l, Gramd1a, Ip6k2, Spred3, Cers5, Arl4d, Atp6v1h, Scgn, Spin4, Map3k12, Hebp1, B3gnt5, Fkbp11, Fez1, Ston1, Ccn2, Dlgap4, Kcnt2, Kctd6,
Arpc1b, Mageb3, Ctdspl2, Stat3, Mmp11, Chchd10, Map3k9, Cxcl17, Efcab10, Pmvk, Cerkl, Asl, Ddrgk1, Slc6a7, Nrbf2, Mdm2, Wbp11, Spata2l, Acvr1, Fam168b, Matcap2, Cul7, Traf1, Plekhb1, Adam11,
Accsl, Washc2, Mad2l2, Draxin, Pcdhga9, Vps41, Etfrf1, Dnai7, Srgap1, H1f2, Fem1c, Rab3a, Fnbp4, Pef1, Zfp157, Zfp972, Gatad2a, Mpc1, Anln, Cstb, Shkbp1, Lars2, Fam168a, Ddx5, Cep95,
Hbp1, Nr4a1, Dusp6, Fem1b, Ncaph2, Lmf2, Snx18, Shisa5, Plec, 1700016H13Rik, Prdm14, Lpin3, Trpm7, Fstl5, Spsb3, Nubp2, Agtrap, Mapre3, Eif2ak2, Rae1, 2610528J11Rik, Ccng1, Icam1, Gpr160, Ttc12,
Sesn1, Trim72, Cnga4, Apoc1, Slc26a6, Rhbdf1, Atp1b1, Hsp90aa1, Cabyr, Arap1, Plekhf2, Cebpzos, Pccb, Slc4a8, Dcaf12, Cdpf1, Hspa1l, Hspa1a, Ankrd9, Sphk2, Msl3l2, Scnn1a, Rrp15, Mettl26, Rtkn,
Cops8, Paxip1, St14, Sun2, Atp6v0b, Kif18a, Zfp811, Camk2a, Ost4, Spc25, Ankrd11, Ankrd45, Tcea1, Ank1, Lrch1, Ppm1k, Tpr, Odr4, Ccdc160, Pradc1, Cct7, Vamp2, Ddn, Commd5, Caprin2,
Gde1, Aldoa, Chid1, Tpd52l1, Emc4, Fbxo6, Gstm6, Pdlim5, Cfap92, Wwtr1, Poglut3, Fblim1, Cd151, Drosha, 6030458C11Rik, Rex2, Zfp781a, Slc20a1, Ulk3, Nyx, Lrrfip1, Wipi1, Ube2r2, Tmbim1, Dnajc16,
Six4, Serpine1, Rhoh, Nrarp, Tuba1c, Mob4, B4galt5, Nphp4, Kcnab2, Llgl1, Il1r1, Fam161a, Slc7a1, Sgf29, Tbc1d14, Dgka, Gal, Fn1, Hoxd8, Ahctf1, Lnpk, Hspa5, Tuft1, Tnks2, Son,
Gart, Gpn2, Dapk1, Usp35, Kctd21, Lrp12, Gps2, Slc3a2, Dab2ip, Use1, Nme1, Fam117a, Mex3a, Arl15, Sppl2a, Ndrg3, BC004004, Slc43a2, Hivep3, Pfkm, Hivep1, Mif, Stk38l, Smim48, Cdc42ep4,
Rnasek, Neurog1, Usp8, Zfp947, Arhgap45, Zfp398, Bbs10, Slc25a11, Rnf167, Iws1, Tmem203, Ndor1, Mef2d, Arhgap12, Ank2, Pycard, Xpnpep3, St13, Nub1, Trim36, Smad7, Nadk2, Fmn1, Ttpal, Gsta4,
Ist1, Rab1a, Alk, Slc30a10, Dennd2c, Atp6v1f, Fank1, Fcho2, Zfp954, Tasor, Mpzl2, Abca3, Gad2, Tsc22d1, Slc1a5, Insl3, Pdcl2, Lyn, Nodal, Zfp3, Tmem120a, Mapk4, Vwa3a, Muc13, Krt8,
Gstm7, Evi5, Trpm4, Scarf1, Slc26a11, Sgsh, Zfp979, Crip3, Mov10, Osgep, Apex1, Btaf1, Tmem132c, Trnau1ap, Stip1, Hexb, Cox6b2, Zfp600, Prss27, Hadhb, Hadha, Ywhag, Slc27a3, Chrm4, Atp12a,
Ptpdc1, Med16, Ccng2, Nfe2l2, Ca3, Ccdc68, Clybl, Odf2, Mmd2, Rbmxl2, 4930453N24Rik, Specc1, Cfap45, Prune1, Nova1, Mindy1, Cadps2, Cep128, Cldn7, Zfp825, Mtmr11, Zfp64, Strada, Foxh1, Tpsg1,
Plekha7, Ddah2, Peli1, Ikzf5, Acadsb, Cryba2, Dkk3, Dram2, Cept1, Cbx5, Fxyd4, Palm3, Bola1, Pcmt1, Lats1, Ppdpf, Cr2, Xkr8, Kif3c, Ddx49, Cope, Arfgap2, Rnf44, Poli, Nipsnap2,
Lhx3, Spp1, Map7, Dctn1, Arhgef19, Gipc1, Ctnnal1, Pla2g5, Pip4k2c, Efemp1, Adgra2, Slc6a8, Cdk2ap2, Atg5, Ntmt1, Tcp1, Mrpl18, Aplnr, Shroom2, Asphd2, Mmp2, Scyl3, Rsph1, Cuedc1, Adam15,
Mpp7, Bcar1, Rgs9, Slc25a39, Fxyd2, Lmnb2, Zfp592, Ilf2, A4galt, Nagk, Il33, S100a11, Capn5, Ano6, Mcph1, H3c4, Plin2, Kpnb1, Tmem41b, Plxnb2, Sesn3, Gpx7, Asns, Cdkn1b, Fnbp1l,
Katnb1, Med11, Nup35, Snupn, Ly6g6d, Sgtb, Nln, Cfl1, Wbp1l, Tmem81, Prdx3, Polr2h, Clcn2, Gcnt2, Plcg2, Tspan14, Brwd1, Prdm10, Cast, Fggy, Ncoa5, Slc25a27, Cyp39a1, Tmem8b, Fam221b,
Dusp7, Aco1, Hspb1, Birc3, Sgcd, Marcks, Dynlrb2, Snx15, Ampd3, Afg2a, Nudt6, Zfp40, Nckap5l, Wdr82, Tcaf2, Tmem219, Rnf34, Nim1k, Pcid2, Cul4a, Shcbp1l, L3hypdh, Jkamp, Tbc1d2, Abr,
Sh2d4b, Il17rc, Ect2l, Zfp712, Tcaf1, Rgs9bp, Psma3, Ankrd27, Rbpms, Rpl10a, Npepps, Fam234a, Ccdc182, Acp5, Stard10, Pigl, Ncor1, Gmppb, Derl3, Tjp2, Hip1, Gm46430, Cd55, Pla2g6, Slc19a1,
Flot2, Rasd1, Anks3, Dnaaf8, Neurl4, 2810408A11Rik, Eef1akmt3, Ezh2, Rbbp7, Wrnip1, Fetub, Slc75a1, Rab40b, Chuk, Ang2, Ly6k, Hsh2d, Fzd9, Lrif1, Psat1, Tbc1d10a, Wwc2, Zfp28, Ech1, Rnf125,
Klf13, Plekhh1, Dtx2, Vps13d, Parp1, Bche, Ppm1d, Fam110c, Zrsr2-ps1, Commd1, Idh3a, Spef1, Gabrp, Qpct, Txnrd1, Sypl1, Cnot10, Pdlim3, Itga5, Cpeb1, Rab21, Glrx3, Rab6a, Dut, Rnpc3,
Pnpla3, Hivep2, Slc39a4, Hspa1b, Azin1, Bltp3a, Cmklr2, Ring1, Pde7b, Gm14393, Matn4, Rptn, Fbxo11, Ndufaf3, Utp25, Lnpep, Ubxn1, Snrpb2, Lrrc9, Dguok, Fbxl4, Cfap97, Trip4, Fut2, Zfp467,
Sertad2, Gpr68, Pgbd5, Cabp1, Scarb1, Pdzd11, Kif4, Sema3b, Slc5a6, Atraid, Abcg4, Ggta1, Osbpl6, Gtf2i, Tek, Ppib, Top1, Tanc1, Zc3h12a, Tfeb, Myo1c, Abl1, Rnh1, Nsun7, Rbm41,
Fkbp3, Serpinb1a, Lsm14b, Ndrg4, Ccdc30, Jpt2, Hic1, Rap1gds1, Rad51, Poc5, Mon1b, Prrc1, L3mbtl1, Mrgprg, Dusp10, 1700056E22Rik, Pcsk1n, Naga, Zswim7, Ttc19, Zyg11a, Acyp2, Arhgap26, Frzb, Art5,
Ndst1, Mei4, Mbd3, Grn, Aldh4a1, Get4, Dlgap3, Impa2, Ell3, Zfp110, Spryd3, Rsf1, Inpp5f, Eogt, Aamdc, Slc18a1, C2cd2, Thpo, Gm38999, Meis2, Gadd45g, Slc41a1, 4833420G17Rik, Ntmt2, Anxa9,
Tlx2, Garnl3, Utp14b, Acsl3, Zxdc, Cd79b, Pgrmc1, Marchf2, Kcnb1, Wdr5, Plaat3, Hoxd1, Gpat2, Fgf17, Tbx15, Zfyve16, Ppfia3, Otos, Lrrc15, Stmn3, Orai3, Mbd4, Ift122, Cntnap5c, Nfx1,
Cetn4, Bbs12, Zfp819, Dcaf11, Zbed3, Afap1l1, Slc19a2, Esrra, Elf3, Serping1, Sipa1, Ap2a2, Lrp3, Fbln5, Lpar1, Zfp385a, Dzip1, Cnnm2, Tmem259, Gm7072, Coro2b, Tcf7l1, Nradd, Casp6, Gabrb2,
Rnf139, Ttll12, Cers2, Lztr1, H3c15, H3c14, Gpr180, Pabpc4, Zfand4, Plin3, Dhx30, Orm1, Cadm2, Prickle2, Schip1, Rad54l2, Itpka, Usp29, Peg3, Nsun6, Nlrp6, Zfp37, T2, Pycr2, Riox2,
Dlc1, Rtcb, Ric3, Ep400, Zc3h8, Cracr2a, Pank1, Krtdap, Efcab12, B3galt5, Zrsr2, Rnf185, Ahcyl1, Ggt6, Rbpjl, Coq10a, Il34, Zfp365, Rrp8, Ilk, Cyb5b, Mxd4, Krabd5, Spata25, Ldb1,
Ube3c, Sprtn, Rab11fip4, Exoc8, Ppwd1, Cenpk, Ubap2l, Ltap1, Ctbp1, Med7, Flnb, Pald1, Klhl34, Gstm1, Plcl1, Tspan4, Polr2l, Cebpg, Plat, H2-T5, Ltbp4, Tspo, Grm2, Ubxn10, Pla2g2c,
Msi1, Pcdhga1, Oasl1, Aox1, Micos13, Plekhm3, Nqo2, Slc49a3, Trim68, Arih2, Rab39a, Nid1, Rnf13, C030006K11Rik, Rragd, Cdhr1, Traf2, Frmd4b, Sat2, Wwp1, Slc16a14, Hap1, Afg1l, E230025N22Rik, Vgll4,
Rcor1, Hoxc5, Zfp729b, Prxl2a, Nnt, Ccdc9, Zfp655, Trim13, Tjp3, Fcf1, Arel1, Fkbp5, Esrp2, Tpst2, Cdc42se2, H2-T13, Atp1a1, Arhgef16, Zfp148, Dvl3, Xpo6, Mcm2, Zfhx3, Pdia4, Tpx2,
Kazn, Trp53inp2, Phactr2, Lrrc61, Bcl2l14, Zfp994, Cdh10, Agrp, Ankrd28, Pxk, Fmnl1, Tmcc2, Fcgrt, Snx25, Sh3d19, Slc25a16, Hnrnpf, Hbegf, Usp26, Spindoc, Sh3bgrl3, Serpinb9, Anxa1, Pus7, Csad

Factor: Tfcp2l1 (transcription factor CP2-like 1)
